GO term: common myeloid progenitor cell proliferation
Species: Canis lupus familiaris
Database: Gene Ontology annotations
Description: The multiplication or reproduction of common myeloid progenitor cells, resulting in the expansion of a cell population. A common myeloid progenitor cell is a progenitor cell committed to the myeloid lineage.
Identifier: GO:0035726
Parent terms: is a cell population proliferation
Aspect: biological process
Evidence codes: IEA electronic annotation

Genes annotated directly (1):
- NR4A3 (nuclear receptor subfamily 4 group A member 3): involved in, IEA
